Human adenovirus 16 23 kDa protease (gene: L3)
Homo sapiens, Enrichr library Virus-Host PPI P-HIPSTer 2020

Set type: human proteins that interact, or are predicted to interact, with a virus or viral protein
Resource: http://phipster.org/

Genes (11):
AP2A1, APP, ATM, BRCA1, ESR1, GRB2, PCK1, SRC, STAT1, STAT3, UBC
